Organism: Homo sapiens
Source: Harmonizome dataset DisGeNET Gene-Phenotype Associations
Set type: phenotype
Association: gene-phenotype associations curated from genetic association studies
Measurement: genetic association by data aggregation from genome-wide association and other genetic association studies

Genes (20):
ADSL, ATP2B3, CAPN3, CYP27B1, CYP2R1, DYSF, FKRP, GPAA1, GRM1, KY, LAMA2, MPV17, MYOT, SLC34A3, SMS, TBCE, TFG, TK2, TTN, VDR

Gene set: Difficulty Standing
Link: https://www.disgenet.org/browser/0/1/0/C0241237
